Set: pronuclear migration defective early emb WBPhenotype:0001152
Species: Caenorhabditis elegans
Database: WormEnrichr library Phenotypes WormBase 2018
Set type: genes associated with a phenotype

Genes (53):
ubc-12, txdc-9, dnc-1, anc-1, dnc-2, wve-1, dyrb-1, unc-84, cdk-1, pfd-3, unc-37, dnc-5, unc-83, sep-1, pfd-5, lrg-1, dlc-1, zyg-9, tac-1, let-754, mbk-2, pfd-2, dnc-4, cul-3, arp-1,
gex-3, lis-1, atad-3, tba-4, tba-1, dli-1, ben-1, pole-3, emb-30, pola-1, dhc-1, emb-34, mel-28, gpc-2, tbb-1, tba-2, rbx-1, emb-27, let-99, tbb-2, gpb-1, spd-5, dyci-1, cap-2, T16G12.1,
Y19D2B.1, nud-1, pll-1
